Gene list: EXOSC5
Species: Homo sapiens
Database: Harmonizome dataset Pathway Commons Protein-Protein Interactions
Description: exosome component 5.  (NCBI Entrez Gene Database, 56915)
Link: http://www.ncbi.nlm.nih.gov/gene/56915
Set type: interacting protein
Association: protein-protein associations from low-throughput or high-throughput protein-protein interaction data
Measurement: association by data aggregation

Genes (705):
A1CF, ACLY, ACOT9, ADD3, AGBL1, AHNAK, AICDA, AIFM1, AIMP1, AIMP2, AKAP1, AKAP8, ALKBH5, ALYREF, ANXA2, API5, ASCC3, ASF1A, ASPH, ATAD3A, ATP5F1A, ATP5F1C, ATP5F1D, ATP5PB, ATP5PD,
ATP5PO, ATXN2L, AUH, AZU1, BANF1, BCAS2, BCLAF1, BMS1, BRIX1, BUD23, BUD31, BYSL, C19orf53, C1QBP, CALD1, CAMK2G, CAPRIN1, CAVIN1, CAVIN3, CCAR1, CCDC137, CCDC59, CCDC86, CCDC88C, CCT2,
CCT3, CCT4, CCT5, CCT6A, CCT7, CCT8, CDC42, CDC5L, CDK2AP1, CDK5RAP1, CDK9, CELF1, CHCHD1, CHD3, CHERP, CHLSN, CHTF18, CHTOP, CIRBP, CKAP4, CKAP5, CMSS1, CMYA5, CNBP, CNP,
COL17A1, COLGALT1, CPSF1, CPSF2, CPSF6, CPSF7, CPT1A, CRYBG1, CSDE1, CSTF1, CSTF2, CSTF3, CTCF, CTNND1, CTSG, CUL3, CWF19L2, DAP3, DARS1, DARS2, DAZAP1, DBR1, DDB1, DDB2, DDOST,
DDRGK1, DDX1, DDX17, DDX18, DDX21, DDX23, DDX27, DDX28, DDX3X, DDX3Y, DDX42, DDX46, DDX47, DDX5, DDX50, DDX54, DDX56, DDX6, DECR2, DHCR24, DHRS2, DHX15, DHX16, DHX9, DIS3,
DIS3L, DKC1, DNAJC13, DNAJC9, DPY30, DRG1, DTYMK, DUS3L, E2F1, EBNA1BP2, EEF1B2, EEF1D, EEF1E1, EEF1G, EFTUD2, EHHADH, EIF2S1, EIF2S2, EIF2S3, EIF3A, EIF3B, EIF3C, EIF3D, EIF3E, EIF3F,
EIF3G, EIF3H, EIF3I, EIF3K, EIF3L, EIF3M, EIF4B, EIF4E2, EIF4G1, EIF4H, ELAVL1, ELF1, EMG1, EML4, ENO1, EPB41L1, EPB41L2, EPB41L5, EPRS1, ERH, ESF1, ESYT1, ESYT2, EWSR1, EXOSC1,
EXOSC10, EXOSC2, EXOSC3, EXOSC4, EXOSC6, EXOSC7, EXOSC8, EXOSC9, FAM120A, FAR1, FARP1, FASTKD2, FBL, FGFBP1, FIP1L1, FMR1, FTSJ3, FUBP1, FUBP3, FUS, FXR1, G3BP1, G3BP2, GAR1, GEMIN5,
GIGYF2, GLUD1, GNL2, GNL3, GPATCH4, GRWD1, GTF2I, GTF3C1, GTF3C2, GTF3C4, GTF3C5, GTPBP10, GVINP1, H1-0, H1-1, H1-10, H1-2, H1-3, H1-4, H1-5, H4C6, HACD3, HADHA, HADHB, HARS2,
HBS1L, HDLBP, HEXIM1, HMGB1, HMGB2, HNF4A, HNRNPA0, HNRNPA1, HNRNPA2B1, HNRNPA3, HNRNPAB, HNRNPC, HNRNPD, HNRNPDL, HNRNPF, HNRNPH1, HNRNPH3, HNRNPK, HNRNPL, HNRNPLL, HNRNPM, HNRNPR, HNRNPU, HNRNPUL1, HNRNPUL2,
HP1BP3, HPSE, HSD17B4, HSPA1B, HSPA8, HSPA9, HTATSF1, IARS1, IFI16, IGF2BP1, IGF2BP2, IGF2BP3, ILF2, ILF3, IMP3, IMPDH2, IQGAP1, KARS1, KCTD12, KHDRBS1, KHSRP, KIAA1217, KIFC1, KLF16, KPNA2,
KPNB1, KRR1, LAD1, LAMA5, LARP1, LARP4, LARS1, LDHA, LDHB, LIG3, LIN28B, LIN7C, LIPG, LLPH, LRPPRC, LRRC59, LSG1, LSM1, LSM14A, LSM2, LSM3, LSM5, LSM6, LSM7, LUC7L,
LYAR, LYZ, MAGT1, MAP4, MARCKS, MARK2, MARS1, MATR3, MAX, MCM3, MCM4, MCM5, ME2, MED1, MEPCE, METTL17, MGME1, MICU1, MICU2, MNDA, MOGS, MPG, MPHOSPH10, MPHOSPH6, MRM1,
MRPL11, MRPL12, MRPL15, MRPL18, MRPL40, MRPL41, MRPL48, MRPL9, MRPS11, MRPS12, MRPS14, MRPS15, MRPS16, MRPS17, MRPS18B, MRPS18C, MRPS2, MRPS23, MRPS26, MRPS27, MRPS28, MRPS31, MRPS34, MRPS35, MRPS7,
MRPS9, MSH2, MSH3, MSH6, MTDH, MTFMT, MTHFD1, MTHFD1L, MTREX, MYBBP1A, NAA38, NAP1L1, NARS1, NARS2, NAT10, NCAPD3, NELFB, NELFE, NIPSNAP1, NOA1, NOC2L, NOC3L, NOC4L, NOLC1, NOM1,
NONO, NOP10, NOP14, NOP16, NOP2, NOP53, NOP56, NOP9, NPM1, NRF1, NSUN2, NUCLEOLIN, NUDT21, NUFIP2, NUP210, NUSAP1, NXF1, ONECUT1, PA2G4, PABPC1, PABPN1, PALS2, PARP1, PARP2, PCBP1,
PCBP2, PDCD11, PECR, PEG10, PEG3, PES1, PHF5A, PKM, PKP3, PLCD3, PLEC, PLK1, PLOD3, PLRG1, PNN, PNO1, PNPLA6, POLD1, POLD3, POLDIP3, POLG, POLG2, POLR1A, POLR1C, POLR1G,
POLR2A, POLR2B, POLR2C, POLR2D, POLR2E, POLR2H, POLR2I, POLR2L, POLR3A, POLR3B, POLR3C, POLR3D, POLR3E, POLR3F, POLRMT, POP1, PPAT, PPIG, PPIL4, PPP1CA, PPP1R10, PRKDC, PRKRA, PRMT1, PRP4K,
PRPF19, PRPF3, PRPF31, PRPF4, PRPF6, PRPF8, PRRC2A, PRRC2C, PSIP1, PSPC1, PTBP1, PTBP3, PTCD1, PTCD3, PTRH2, PUF60, PUM3, PUS1, PUS7, PYCR3, QARS, RANBP2, RARS1, RARS2, RBBP4,
RBM14, RBM15, RBM17, RBM19, RBM22, RBM26, RBM27, RBM28, RBM3, RBM34, RBM39, RBM42, RBMX, RECQL, RFC1, RFC2, RFC3, RFC4, RNASE3, RNASEH1, RNMT, RPA1, RPA3, RPL10, RPL15,
RPL17, RPL18, RPL19, RPL21, RPL22, RPL23, RPL23A, RPL24, RPL26, RPL26L1, RPL27, RPL27A, RPL3, RPL31, RPL32, RPL35, RPL36, RPL36A, RPL37, RPL38, RPL4, RPL5, RPL6, RPL7, RPL7A,
RPL8, RPLP1, RPLP2, RPN1, RPP30, RPP38, RPS10, RPS11, RPS12, RPS13, RPS14, RPS15, RPS15A, RPS17, RPS18, RPS2, RPS23, RPS24, RPS25, RPS26, RPS27, RPS28, RPS29, RPS3, RPS3A,
RPS4X, RPS4Y2, RPS6, RPS7, RPS8, RPS9, RPSA, RPUSD3, RRP12, RRP15, RRP1B, RRS1, RSL1D1, RTCA, RTCB, RTRAF, S100A10, SAFB2, SART1, SDAD1, SEPTIN2, SEPTIN7, SEPTIN9, SERBP1, SF3A1,
SF3A2, SF3A3, SF3B1, SF3B2, SF3B3, SF3B4, SF3B5, SFPQ, SGPL1, SHMT2, SLC1A3, SLC25A3, SLC27A2, SLC3A2, SLIRP, SLTM, SMARCAL1, SMARCC1, SND1, SNRNP200, SNRNP70, SNRPA, SNRPA1, SNRPB, SNRPB2,
SNRPC, SNRPD1, SNRPD2, SNRPD3, SNRPE, SNU13, SON, SOX15, SPATS2L, SPI1, SREK1, SRP14, SRP9, SRPK3, SRPRA, SRPRB, SRRM1, SRRM2, SRSF1, SRSF11, SRSF2, SRSF3, SRSF4, SRSF5, SRSF6,
SRSF7, SSB, SSBP1, SSR4, STAU1, STRAP, SUB1, SUPT5H, SYMPK, SYNCRIP, SYNE1, TAF1, TAF15, TARDBP, TARS2, TCEANC2, TCP1, TDRD5, TECR, TFAM, TFB2M, THBS1, THRAP3, TIAL1, TJP1,
TMEM109, TMEM214, TMPO, TOP1, TOX4, TP53, TRA2B, TRIM25, TRIM28, TRIM29, TRMT112, TRMT6, TRMT61A, TRMT61B, TSLIG3A, TSLIG3B, TSR1, TUBA4A, TUBB, TUFM, TXN, U2AF1, U2AF2, U2SURP, UBA52,
UBC, UFL1, USP10, USP39, USP7, UTP14A, UTP23, UTP3, XRCC1, XRCC5, XRCC6, XRN2, YARS2, YBX1, YBX3, YTHDF3, YWHAE, ZC2HC1A, ZC3H11A, ZC3H15, ZC3H4, ZC3HAV1, ZCCHC3, ZCCHC8, ZFP91,
ZFR, ZNF326, ZNF558, ZNF598, ZNF787
